# heparan sulfate proteoglycan catabolic process

Organism: Rattus norvegicus
Source: Gene Ontology annotations
Aspect: biological process
Evidence codes: IBA biological aspect of ancestor; IEA electronic annotation; ISO sequence orthology; ISS sequence or structural similarity

The chemical reactions and pathways resulting in the breakdown of heparan sulfate proteoglycans, which consist of a core protein linked to a heparan sulfate glycosaminoglycan. The heparan sulfate chain is composed of the repeating disaccharide unit beta-(1,4)-N-acetyl-D-glucosamine-alpha-(1,4)-hexuronic acid, the former being either sulfated or deacetylated on its amino group as well as sulfated on one of its hydroxyl groups, and the latter being a mixture of sulfated and nonsulfated D-glucuronic and L-iduronic acids.

Genes annotated directly (6):
- Gusb (glucuronidase, beta): involved in, IBA; ISO
- Sgsh (N-sulfoglucosamine sulfohydrolase): involved in, IBA; IEA; ISO
- Sulf2 (sulfatase 2): involved in, IBA
- Sulf1 (sulfatase 1): involved in, IBA
- Gpc1 (glypican 1): involved in, ISS; ISO
- Hpse (heparanase): involved in, ISS; ISO

Genes annotated directly: involved in, IEA; ISO (5):
- Naglu (N-acetyl-alpha-glucosaminidase)
- Ids (iduronate 2-sulfatase)
- Idua (alpha-L-iduronidase)
- Gns (glucosamine (N-acetyl)-6-sulfatase)
- Hgsnat (heparan-alpha-glucosaminide N-acetyltransferase)

Identifier: GO:0030200
Synonyms: heparan sulfate proteoglycan breakdown; heparan sulfate proteoglycan catabolism; heparan sulfate proteoglycan degradation; heparan sulphate proteoglycan catabolic process; heparan sulphate proteoglycan catabolism
Parent terms: is a proteoglycan catabolic process; is a heparan sulfate proteoglycan metabolic process
